Phenotype: mitotic G1/S phase transition at small cell size
Species: Schizosaccharomyces pombe
Database: PomBase single-locus phenotype annotations
Description: A cell cycle phenotype in which the G1/S transition of the mitotic cell cycle occurs at a smaller cell size than normal after the cell has been arrested in G1 phase due to nitrogen starvation. The cell remains arrested in G1.
Identifier: FYPO:0006909
Synonyms: G1/S phase transition at small cell size during mitotic cell cycle; mitotic G1/S phase transition at abnormally small cell size; mitotic G1/S phase transition at small cell size during vegetative growth; small cell size at G1/S transition of mitotic cell cycle
Parent terms: is a abnormal mitotic G1/S phase transition

Genes whose perturbation gives this phenotype (2):
- wee1 (protein kinase Wee1): wee1-50 (amino_acid_mutation, Not assayed or wild type, Substance quantification) PMID:872890
- cdc2 (cyclin-dependent protein kinase Cdk1/Cdc2): cdc2-1w (amino_acid_mutation, Not assayed or wild type, microscopy) PMID:872890
